Gene set: PMC11462941-CAS-115-2947-s001.pdf-48-PHF21A_PHF21A
Species: Homo sapiens
Database: Harmonizome dataset Rummagene Transcription Factor Associations 2026
Study: PMC11462941
Set type: transcription factor
Association: gene-transcription factor associations from automated text-mining of biomedical literature
Measurement: association by text-mining

Genes (50):
- ABHD17A (abhydrolase domain containing 17A, depalmitoylase)
- APPBP2 (amyloid beta precursor protein binding protein 2)
- BICRA (BRD4 interacting chromatin remodeling complex associated protein)
- BMP1 (bone morphogenetic protein 1)
- CAVIN1 (caveolae associated protein 1)
- CCDC88B (coiled-coil and HOOK domain protein 88B)
- CCL2 (C-C motif chemokine ligand 2)
- CCT5 (chaperonin containing TCP1 subunit 5)
- CELF6 (CUGBP Elav-like family member 6)
- CSNK1D (casein kinase 1 delta)
- DYNC2H1 (dynein cytoplasmic 2 heavy chain 1)
- EIF2AK1 (eukaryotic translation initiation factor 2 alpha kinase 1)
- EIF6 (eukaryotic translation initiation factor 6)
- FEM1C (fem-1 homolog C)
- GALC (galactosylceramidase)
- GAR1 (GAR1 ribonucleoprotein)
- GDI1 (GDP dissociation inhibitor 1)
- GPRC5D (G protein-coupled receptor class C group 5 member D)
- HLA-B (major histocompatibility complex, class I, B)
- ING2 (inhibitor of growth family member 2)
- INHA (inhibin subunit alpha)
- KLF13 (KLF transcription factor 13)
- KMT2B (lysine methyltransferase 2B)
- LRRC8B (leucine rich repeat containing 8 VRAC subunit B)
- LXN (latexin)
- MARK4 (microtubule affinity regulating kinase 4)
- MED16 (mediator complex subunit 16)
- NACC2 (NACC family member 2)
- NBAS (NBAS subunit of NRZ tethering complex)
- NDC80 (NDC80 kinetochore complex component)
- NPTN (neuroplastin)
- PIM2 (Pim-2 proto-oncogene, serine/threonine kinase)
- PKD1 (polycystin 1, transient receptor potential channel interacting)
- POLE2 (DNA polymerase epsilon 2, accessory subunit)
- PRP4K (pre-mRNA processing factor kinase PRP4K)
- PSIP1 (PC4 and SRSF1 interacting protein 1)
- PTGER1 (prostaglandin E receptor 1)
- PTPRO (protein tyrosine phosphatase receptor type O)
- RPL29 (ribosomal protein L29)
- RSPO3 (R-spondin 3)
- SELENOM (selenoprotein M)
- SNX16 (sorting nexin 16)
- SRXN1 (sulfiredoxin 1)
- TLN2 (talin 2)
- UCHL5 (ubiquitin C-terminal hydrolase L5)
- ZDHHC11 (zDHHC palmitoyltransferase 11)
- ZKSCAN1 (zinc finger with KRAB and SCAN domains 1)
- ZKSCAN8 (zinc finger with KRAB and SCAN domains 8)
- ZNF451 (zinc finger protein 451)
- ZNF846 (zinc finger protein 846)
